# prespliceosome (GO:0071010)

Organism: Drosophila melanogaster
Source: FlyEnrichr library GO Cellular Component 2018
Set type: genes annotated to a Gene Ontology cellular component

Genes (14):
- CG3198 (uncharacterized protein)
- CG5986 (uncharacterized protein)
- CG7564 (uncharacterized protein)
- LS2 (Large Subunit 2)
- LSm7 (Like Sm 7)
- Prp39 (pre-mRNA processing factor 39)
- Prp40 (pre-mRNA processing factor 40)
- Sf3a1 (Splicing factor 3a subunit 1)
- Sf3a2 (Splicing factor 3a subunit 2)
- Sf3b1 (Splicing factor 3b subunit 1)
- SmB (Small ribonucleoprotein particle protein SmB)
- snRNP-U1-70K (small ribonucleoprotein particle U1 subunit 70K)
- SNRPG (Small nuclear ribonucleoprotein G)
- U2af50 (U2 small nuclear riboprotein auxiliary factor 50)
